Vertigo
Homo sapiens, Human Phenotype Ontology gene annotations

An abnormal sensation of spinning while the body is actually stationary.

Identifier: HP:0002321
Synonyms: Dizzy spell
Parent terms: is a Abnormal vestibular function
Child terms with annotated genes: Paroxysmal vertigo (19)

Genes with this phenotype in their diseases (140):
- SCN1B (sodium voltage-gated channel beta subunit 1): Hereditary atrial fibrillation (ORPHA:334, frequent); Hereditary progressive cardiac conduction defect (ORPHA:871, frequent)
- GABRB3 (gamma-aminobutyric acid type A receptor subunit beta3): Lennox-Gastaut syndrome (ORPHA:2382, occasional)
- GCDH (glutaryl-CoA dehydrogenase): Glutaryl-CoA dehydrogenase deficiency (ORPHA:25, occasional)
- P4HA2 (prolyl 4-hydroxylase subunit alpha 2): Giant cell arteritis (ORPHA:397, occasional)
- DNM1 (dynamin 1): Lennox-Gastaut syndrome (ORPHA:2382, occasional)
- SRPK3 (SRSF protein kinase 3): intellectual developmental disorder, X-linked 114 (OMIM:301134, 2/4)
- KCNJ10 (potassium inwardly rectifying channel subfamily J member 10): Pendred syndrome (ORPHA:705, occasional)
- JUP (junction plakoglobin): Naxos disease (ORPHA:34217, very frequent)
- TET2 (tet methylcytosine dioxygenase 2): Essential thrombocythemia (ORPHA:3318, frequent)
- SLC12A3 (solute carrier family 12 member 3): Gitelman syndrome (OMIM:263800); Gitelman syndrome (ORPHA:358, very rare)
- MYL2 (myosin light chain 2): hypertrophic cardiomyopathy 10 (OMIM:608758)
- NOTCH3 (notch receptor 3): autosomal recessive cerebral arteriopathy with subcortical infarcts and leukoencephalopathy 1 (OMIM:621295, 2/2)
- GATA2 (GATA binding protein 2): GATA2 deficiency spectrum (ORPHA:228423, frequent)
- MAPK10 (mitogen-activated protein kinase 10): Lennox-Gastaut syndrome (ORPHA:2382, occasional)
- SLC20A2 (solute carrier family 20 member 2): Bilateral striopallidodentate calcinosis (ORPHA:1980, frequent)
- GATA6 (GATA binding protein 6): Hereditary atrial fibrillation (ORPHA:334, frequent)
- TRPM4 (transient receptor potential cation channel subfamily M member 4): Hereditary progressive cardiac conduction defect (ORPHA:871, frequent)
- GATA4 (GATA binding protein 4): Hereditary atrial fibrillation (ORPHA:334, frequent)
- ZBTB16 (zinc finger and BTB domain containing 16): Acute promyelocytic leukemia (ORPHA:520, frequent)
- ERAP1 (endoplasmic reticulum aminopeptidase 1): Behçet disease (ORPHA:117, occasional)
- KCNE1 (potassium voltage-gated channel subfamily E regulatory subunit 1): Hereditary atrial fibrillation (ORPHA:334, frequent)
- XPR1 (xenotropic and polytropic retrovirus receptor 1): Bilateral striopallidodentate calcinosis (ORPHA:1980, frequent)
- FLI1 (Fli-1 proto-oncogene, ETS transcription factor): Peripheral primitive neuroectodermal tumor (ORPHA:370348, occasional)
- FOXI1 (forkhead box I1): Pendred syndrome (ORPHA:705, occasional)
- EMD (emerin): dilated cardiomyopathy 3C (OMIM:301163, 1/1)
- CLCNKB (chloride voltage-gated channel Kb): Gitelman syndrome (ORPHA:358, very rare)
- GJA5 (gap junction protein alpha 5): Hereditary atrial fibrillation (ORPHA:334, frequent)
- TBL1XR1 (TBL1X/Y related 1): Acute promyelocytic leukemia (ORPHA:520, frequent)
- SUFU (SUFU negative regulator of hedgehog signaling): basal cell nevus syndrome 2 (OMIM:620343, 1/2)
- IL23R (interleukin 23 receptor): Behçet disease (ORPHA:117, occasional)
- ATP6V1B1 (ATPase H+ transporting V1 subunit B1): renal tubular acidosis, distal, 2, with progressive sensorineural hearing loss (OMIM:267300, 1/1)
- NKX2-5 (NK2 homeobox 5): Hereditary atrial fibrillation (ORPHA:334, frequent); Hereditary progressive cardiac conduction defect (ORPHA:871, frequent)
- HLA-B (major histocompatibility complex, class I, B): Giant cell arteritis (ORPHA:397, occasional); Takayasu arteritis (ORPHA:3287, occasional); Behçet disease (ORPHA:117, occasional)
- CDH23 (cadherin related 23): Prolactinoma (ORPHA:2965, occasional); TSH-secreting pituitary adenoma (ORPHA:91347, occasional)
- IL12A-AS1 (IL12A antisense RNA 1): Behçet disease (ORPHA:117, occasional)
- EPOR (erythropoietin receptor): Primary familial and congenital erythrocytosis (ORPHA:90042, very frequent); primary familial polycythemia due to EPO receptor mutation (OMIM:133100)
- SCN3B (sodium voltage-gated channel beta subunit 3): Hereditary atrial fibrillation (ORPHA:334, frequent)
- CALR (calreticulin): Essential thrombocythemia (ORPHA:3318, frequent)
- SLC1A3 (solute carrier family 1 member 3): Episodic ataxia type 6 (ORPHA:209967, very frequent); episodic ataxia type 6 (OMIM:612656)
- KCNQ1 (potassium voltage-gated channel subfamily Q member 1): Hereditary atrial fibrillation (ORPHA:334, frequent)
- NAA60 (N-alpha-acetyltransferase 60, NatF catalytic subunit): Bilateral striopallidodentate calcinosis (ORPHA:1980, frequent)
- HLA-DRB1 (major histocompatibility complex, class II, DR beta 1): Giant cell arteritis (ORPHA:397, occasional); Vogt-Koyanagi-Harada disease (ORPHA:3437, occasional)
- UBAC2 (UBA domain containing 2): Behçet disease (ORPHA:117, occasional)
- NPPA (natriuretic peptide A): Hereditary atrial fibrillation (ORPHA:334, frequent); Isolated atrial standstill (ORPHA:1344, occasional)
- BCOR (BCL6 corepressor): Acute promyelocytic leukemia (ORPHA:520, frequent)
- DKK1 (dickkopf Wnt signaling pathway inhibitor 1): Arnold-Chiari malformation type I (ORPHA:268882, frequent)
- KCNA5 (potassium voltage-gated channel subfamily A member 5): Hereditary atrial fibrillation (ORPHA:334, frequent)
- VHL (von Hippel-Lindau tumor suppressor): von Hippel-Lindau disease (OMIM:193300, 24/35); Von Hippel-Lindau disease (ORPHA:892, occasional)
- PDGFRB (platelet derived growth factor receptor beta): Bilateral striopallidodentate calcinosis (ORPHA:1980, frequent)
- SCN2A (sodium voltage-gated channel alpha subunit 2): episodic ataxia, type 9 (OMIM:618924, 1/1); Self-limited neonatal/infantile epilepsy (ORPHA:140927, occasional)
- SCN2B (sodium voltage-gated channel beta subunit 2): Hereditary atrial fibrillation (ORPHA:334, frequent)
- CHD2 (chromodomain helicase DNA binding protein 2): Lennox-Gastaut syndrome (ORPHA:2382, occasional)
- MAU2 (MAU2 sister chromatid cohesion factor): Cornelia de Lange syndrome 7 (OMIM:621570, 1/1)
- COCH (cochlin): autosomal dominant nonsyndromic hearing loss 9 (OMIM:601369)
- MEN1 (menin 1): Prolactinoma (ORPHA:2965, occasional)
- KCNE2 (potassium voltage-gated channel subfamily E regulatory subunit 2): Hereditary atrial fibrillation (ORPHA:334, frequent)
- SCN1A (sodium voltage-gated channel alpha subunit 1): Familial or sporadic hemiplegic migraine (ORPHA:569, frequent); Lennox-Gastaut syndrome (ORPHA:2382, occasional)
- PML (PML nuclear body scaffold): Acute promyelocytic leukemia (ORPHA:520, frequent)
- CCND1 (cyclin D1): von Hippel-Lindau disease (OMIM:193300, 24/35); Von Hippel-Lindau disease (ORPHA:892, occasional)
- FDXR (ferredoxin reductase): multiple mitochondrial dysfunctions syndrome 9B (OMIM:620887, 1/1)
- KCNQ2 (potassium voltage-gated channel subfamily Q member 2): Self-limited neonatal/infantile epilepsy (ORPHA:140927, occasional)
- GCGR (glucagon receptor): GCGR-related hyperglucagonemia (OMIM:619290, 1/1)
- TP53 (tumor protein p53): Essential thrombocythemia (ORPHA:3318, frequent)
- MYO7A (myosin VIIA): autosomal dominant nonsyndromic hearing loss 11 (OMIM:601317); autosomal recessive nonsyndromic hearing loss 2 (OMIM:600060)
- GLA (galactosidase alpha): Fabry disease (ORPHA:324, occasional)
- STAT5B (signal transducer and activator of transcription 5B): Acute promyelocytic leukemia (ORPHA:520, frequent)
- LAMB1 (laminin subunit beta 1): adult-onset leukoencephalopathy without lacunae (OMIM:621424, 1/1)
- JAK2 (Janus kinase 2): Familial thrombocytosis (ORPHA:71493, occasional); Polycythemia vera (ORPHA:729, very frequent); primary familial polycythemia due to EPO receptor mutation (OMIM:133100); 1 more
- TTN (titin): Hereditary atrial fibrillation (ORPHA:334, frequent)
- CACNA1G (calcium voltage-gated channel subunit alpha1 G): Spinocerebellar ataxia type 42 (ORPHA:458803, occasional)
- TPK1 (thiamin pyrophosphokinase 1): childhood encephalopathy due to thiamine pyrophosphokinase deficiency (OMIM:614458)
- TNFRSF1A (TNF receptor superfamily member 1A): Tumor necrosis factor receptor 1 associated periodic syndrome (ORPHA:32960, occasional)
- MED12 (mediator complex subunit 12): cholestasis-pigmentary retinopathy-cleft palate syndrome (OMIM:301068, 1/4)
- MLX (MAX dimerization protein MLX): Takayasu arteritis (ORPHA:3287, occasional)
- MYORG (myogenesis regulating glycosidase): Bilateral striopallidodentate calcinosis (ORPHA:1980, frequent)
- RRP12 (ribosomal RNA processing 12 homolog): Bilateral striopallidodentate calcinosis (ORPHA:1980, frequent); Idiopathic Basal Ganglia Calcification 11 (OMIM:621452, 1/1)
- JAM2 (junctional adhesion molecule 2): Bilateral striopallidodentate calcinosis (ORPHA:1980, frequent)
- BRAF (B-Raf proto-oncogene, serine/threonine kinase): Craniopharyngioma (ORPHA:54595, very rare)
- CACNA1A (calcium voltage-gated channel subunit alpha1 A): spinocerebellar ataxia type 6 (OMIM:183086, 2/5); episodic ataxia type 2 (OMIM:108500); Familial or sporadic hemiplegic migraine (ORPHA:569, frequent); 3 more
- RARA (retinoic acid receptor alpha): Acute promyelocytic leukemia (ORPHA:520, frequent)
- FIP1L1 (factor interacting with PAPOLA and CPSF1): Acute promyelocytic leukemia (ORPHA:520, frequent)
- ATP1A2 (ATPase Na+/K+ transporting subunit alpha 2): Familial or sporadic hemiplegic migraine (ORPHA:569, frequent); migraine, familial hemiplegic, 2 (OMIM:602481)
- RFC4 (replication factor C subunit 4): Morimoto-Ryu-Malicdan neuromuscular syndrome (OMIM:621010, 1/1)
- NUP155 (nucleoporin 155): Hereditary atrial fibrillation (ORPHA:334, frequent)
- NOP56 (NOP56 ribonucleoprotein): Spinocerebellar ataxia type 36 (ORPHA:276198, very rare)
- NUMA1 (nuclear mitotic apparatus protein 1): Acute promyelocytic leukemia (ORPHA:520, frequent)
- FGF14 (fibroblast growth factor 14): spinocerebellar ataxia 27B (OMIM:620174, 33/114)
- STAT3 (signal transducer and activator of transcription 3): Acute promyelocytic leukemia (ORPHA:520, frequent)
- CNNM2 (cyclin and CBS domain divalent metal cation transport mediator 2): renal hypomagnesemia 6 (OMIM:613882, 1/4)
- NABP1 (nucleic acid binding protein 1): Acute promyelocytic leukemia (ORPHA:520, frequent)
- MYL4 (myosin light chain 4): Hereditary atrial fibrillation (ORPHA:334, frequent)
- PTPN22 (protein tyrosine phosphatase non-receptor type 22): Giant cell arteritis (ORPHA:397, occasional); Vogt-Koyanagi-Harada disease (ORPHA:3437, occasional)
- NF2 (NF2, moesin-ezrin-radixin like (MERLIN) tumor suppressor): NF2-related schwannomatosis (OMIM:101000, 8/100)
- CMPK2 (cytidine/uridine monophosphate kinase 2): Bilateral striopallidodentate calcinosis (ORPHA:1980, frequent)
- MPL (MPL proto-oncogene, thrombopoietin receptor): Familial thrombocytosis (ORPHA:71493, occasional); Essential thrombocythemia (ORPHA:3318, frequent)
- IL10 (interleukin 10): Behçet disease (ORPHA:117, occasional)
- MEFV (MEFV innate immunity regulator, pyrin): Behçet disease (ORPHA:117, occasional)
- KCNJ5 (potassium inwardly rectifying channel subfamily J member 5): Hereditary atrial fibrillation (ORPHA:334, frequent)
- GYG1 (glycogenin 1): Glycogen storage disease with severe cardiomyopathy due to glycogenin deficiency (ORPHA:263297, frequent)
- CACNB4 (calcium voltage-gated channel auxiliary subunit beta 4): episodic ataxia type 5 (OMIM:613855, 2/9); Episodic ataxia type 5 (ORPHA:211067, frequent)
- NAGA (alpha-N-acetylgalactosaminidase): Alpha-N-acetylgalactosaminidase deficiency type 2 (ORPHA:79280, very frequent); alpha-N-acetylgalactosaminidase deficiency type 2 (OMIM:609242); Alpha-N-acetylgalactosaminidase deficiency type 1 (ORPHA:79279, frequent)
- NKX2-6 (NK2 homeobox 6): Hereditary atrial fibrillation (ORPHA:334, frequent)
- VSX1 (visual system homeobox 1): craniofacial anomalies and anterior segment dysgenesis syndrome (OMIM:614195, 1/3)
- PDGFB (platelet derived growth factor subunit B): basal ganglia calcification, idiopathic, 5 (OMIM:615483, 4/31); Bilateral striopallidodentate calcinosis (ORPHA:1980, frequent)
- KCNA1 (potassium voltage-gated channel subfamily A member 1): episodic ataxia type 1 (OMIM:160120); Episodic ataxia type 1 (ORPHA:37612, frequent)
- CTNNB1 (catenin beta 1): Craniopharyngioma (ORPHA:54595, very rare)
- PITX2 (paired like homeodomain 2): Hereditary atrial fibrillation (ORPHA:334, frequent)
- SH2B3 (SH2B adaptor protein 3): primary familial polycythemia due to EPO receptor mutation (OMIM:133100); Essential thrombocythemia (ORPHA:3318, frequent)
- KLRC4 (killer cell lectin like receptor C4): Behçet disease (ORPHA:117, occasional)
- GATA5 (GATA binding protein 5): Hereditary atrial fibrillation (ORPHA:334, frequent)
- IRF2BP2 (interferon regulatory factor 2 binding protein 2): Acute promyelocytic leukemia (ORPHA:520, frequent)
- PRKAR1A (protein kinase cAMP-dependent type I regulatory subunit alpha): Acute promyelocytic leukemia (ORPHA:520, frequent)
- TLR4 (toll like receptor 4): Behçet disease (ORPHA:117, occasional)
- AIP (AHR interacting HSP90 co-chaperone): Prolactinoma (ORPHA:2965, occasional)
- KCNJ3 (potassium inwardly rectifying channel subfamily J member 3): Hereditary atrial fibrillation (ORPHA:334, frequent)
- ABCC9 (ATP binding cassette subfamily C member 9): Hereditary atrial fibrillation (ORPHA:334, frequent)
- STAT4 (signal transducer and activator of transcription 4): Behçet disease (ORPHA:117, occasional)
- IL12A (interleukin 12A): Behçet disease (ORPHA:117, occasional)
- SDHA (succinate dehydrogenase complex flavoprotein subunit A): neurodegeneration with ataxia and late-onset optic atrophy (OMIM:619259, 2/2)
- LRP4 (LDL receptor related protein 4): sclerosteosis 2 (OMIM:614305, 1/2)
- CUX2 (cut like homeobox 2): Lennox-Gastaut syndrome (ORPHA:2382, occasional)
- MYD88 (MYD88 innate immune signal transduction adaptor): Waldenström macroglobulinemia (ORPHA:33226, frequent)
- SCN4B (sodium voltage-gated channel beta subunit 4): Hereditary atrial fibrillation (ORPHA:334, frequent)
- ADA2 (adenosine deaminase 2): Sneddon syndrome (ORPHA:820, very frequent)
- NPM1 (nucleophosmin 1): Acute promyelocytic leukemia (ORPHA:520, frequent)
- NR0B1 (nuclear receptor subfamily 0 group B member 1): X-linked adrenal hypoplasia congenita (ORPHA:95702, frequent)
- MVK (mevalonate kinase): hyperimmunoglobulinemia D with periodic fever (OMIM:260920)
- SLC26A4 (solute carrier family 26 member 4): Pendred syndrome (ORPHA:705, occasional)
- FAS (Fas cell surface death receptor): Vogt-Koyanagi-Harada disease (ORPHA:3437, occasional); Behçet disease (ORPHA:117, occasional)
- IFNGR1 (interferon gamma receptor 1): Behçet disease (ORPHA:117, occasional)
- CALM1 (calmodulin 1): catecholaminergic polymorphic ventricular tachycardia 4 (OMIM:614916)
- SCN5A (sodium voltage-gated channel alpha subunit 5): Hereditary atrial fibrillation (ORPHA:334, frequent); Isolated atrial standstill (ORPHA:1344, occasional); Hereditary progressive cardiac conduction defect (ORPHA:871, frequent)
- THPO (thrombopoietin): Familial thrombocytosis (ORPHA:71493, occasional)
- IL12B (interleukin 12B): Takayasu arteritis (ORPHA:3287, occasional)
- DBH (dopamine beta-hydroxylase): Dopamine beta-hydroxylase deficiency (ORPHA:230, occasional)
- C4A (complement C4A (Chido/Rodgers blood group)): Behçet disease (ORPHA:117, occasional)
- KCNJ2 (potassium inwardly rectifying channel subfamily J member 2): Hereditary atrial fibrillation (ORPHA:334, frequent)
- CCR1 (C-C motif chemokine receptor 1): Behçet disease (ORPHA:117, occasional)
- PRRT2 (proline rich transmembrane protein 2): Familial or sporadic hemiplegic migraine (ORPHA:569, frequent)
- RYR1 (ryanodine receptor 1): Exercise-induced malignant hyperthermia (ORPHA:466650, frequent)

Genes in whose patients this phenotype was looked for and not seen (1):
- AIFM1 (apoptosis inducing factor mitochondria associated 1): X-linked hereditary sensory and autonomic neuropathy with hearing loss (OMIM:300614, 0/16)

Further genes annotated to more specific terms (15):
SDHB, FH, MAX, EPAS1, DLST, RET, MDH2, NF1, SDHD, DNMT3A, KIF1B, TMEM127, SDHAF2, SDHC, SLC25A11
